Cholesterol biosynthesis
Homo sapiens, PANTHER Pathway, Enrichment Map gene sets

Identifier: P00014

Genes (12):
FDFT1, FDPS, GGPS1, HMGCR, HMGCS1, IDI2, LSS, MVD, MVK, PDSS1, PMVK, SQLE
